Disease: X-linked spinal muscular atrophy 2
Species: Rattus norvegicus
Database: Alliance of Genome Resources disease annotations
Description: A spinal muscular atrophy characterized by neonatal onset of severe hypotonia, areflexia, and multiple congenital contractures associated with loss of anterior horn cells and infantile death that has material basis in hemizygous mutation in the UBA1 gene on chromosome Xp11.3.
Identifier: DOID:0111827
Synonyms: Amcx1; Arthrogryposis, X-Linked, Type I; distal AMC, X-linked; Distal Arthrogryposis Multiplex Congenita, X-Linked; infantile-onset X-linked spinal muscular atrophy; Smax2
Parent terms: is a distal arthrogryposis; is a X-linked recessive disease; is a spinal muscular atrophy
Evidence codes: IEA electronic annotation

Associated genes (1):
- Uba1 (ubiquitin-like modifier activating enzyme 1): implicated via orthology, IEA based on UBA1 (Hsa)
